GO term: regulation of heart morphogenesis
Species: Canis lupus familiaris
Database: Gene Ontology annotations
Description: Any process that modulates the frequency, rate or extent of heart morphogenesis.
Identifier: GO:2000826
Parent terms: is a regulation of animal organ morphogenesis
Regulates: regulates heart morphogenesis
Child terms with annotated genes: heart induction (3)
Aspect: biological process
Evidence codes: IEA electronic annotation

Genes annotated directly (1):
- SMO (smoothened, frizzled class receptor): involved in, IEA

Further genes annotated to more specific terms (3):
- BMP4 (bone morphogenetic protein 4)
- GATA5 (GATA binding protein 5)
- MESP1 (mesoderm posterior bHLH transcription factor 1)
